Set: TG(16:1(9Z)/22:5(4Z,7Z,10Z,13Z,16Z)/20:3n6)
Species: Homo sapiens
Database: Harmonizome dataset HMDB Metabolites of Enzymes
Link: http://www.hmdb.ca/metabolites/HMDB48907
Set type: metabolite
Association: protein-metabolite associations by manual literature curation
Measurement: association by literature curation

Genes (34):
- APOA1 (apolipoprotein A1)
- APOA4 (apolipoprotein A4)
- APOA5 (apolipoprotein A5)
- APOB (apolipoprotein B)
- APOC3 (apolipoprotein C3)
- APOE (apolipoprotein E)
- CD36 (CD36 molecule (CD36 blood group))
- CEL (carboxyl ester lipase)
- CES1 (carboxylesterase 1)
- CETP (cholesteryl ester transfer protein)
- CPT1A (carnitine palmitoyltransferase 1A)
- CPT1B (carnitine palmitoyltransferase 1B)
- CPT2 (carnitine palmitoyltransferase 2)
- DGAT1 (diacylglycerol O-acyltransferase 1)
- DGAT2 (diacylglycerol O-acyltransferase 2)
- LIPA (lipase A, lysosomal acid type)
- LIPC (lipase C, hepatic type)
- LIPE (lipase E, hormone sensitive type)
- LIPF (lipase F, gastric type)
- LIPG (lipase G, endothelial type)
- LPL (lipoprotein lipase)
- MGLL (monoglyceride lipase)
- MOGAT1 (monoacylglycerol O-acyltransferase 1)
- MOGAT2 (monoacylglycerol O-acyltransferase 2)
- MOGAT3 (monoacylglycerol O-acyltransferase 3)
- MTTP (microsomal triglyceride transfer protein)
- P4HB (prolyl 4-hydroxylase subunit beta)
- PLB1 (phospholipase B1)
- PNLIP (pancreatic lipase)
- PNLIPRP1 (pancreatic lipase related protein 1)
- PNLIPRP2 (pancreatic lipase related protein 2 (gene/pseudogene))
- PNPLA3 (patatin like domain 3, 1-acylglycerol-3-phosphate O-acyltransferase)
- PNPLA4 (patatin like domain 4, phospholipase and triacylglycerol lipase)
- SLC27A1 (solute carrier family 27 member 1)
